Organism: Arabidopsis thaliana
Source: miEAA, miRBase Chromosomes mature

microRNAs (69):
- ath-miR828
- ath-miR447a-3p
- ath-miR1887
- ath-miR156b-5p
- ath-miR3932a
- ath-miR852
- ath-miR397a
- ath-miR419
- ath-miR8179
- ath-miR4221
- ath-miR168a-3p
- ath-miR169g-3p
- ath-miR3932b-5p
- ath-miR857
- ath-miR5017-3p
- ath-miR401
- ath-miR165b
- ath-miR156c-3p
- ath-miR850
- ath-miR397b
- ath-miR5634
- ath-miR156b-3p
- ath-miR832-3p
- ath-miR824-3p
- ath-miR5645b
- ath-miR8172
- ath-miR447c-3p
- ath-miR5635c
- ath-miR5026
- ath-miR826b
- ath-miR5660
- ath-miR8178
- ath-miR5996
- ath-miR5645e
- ath-miR160b
- ath-miR841a-5p
- ath-miR867
- ath-miR841b-3p
- ath-miR863-3p
- ath-miR169g-5p
- ath-miR845a
- ath-miR832-5p
- ath-miR156c-5p
- ath-miR841a-3p
- ath-miR447b
- ath-miR4239
- ath-miR5017-5p
- ath-miR5661
- ath-miR447c-5p
- ath-miR8176
- ath-miR826a
- ath-miR405d
- ath-miR5028
- ath-miR3932b-3p
- ath-miR824-5p
- ath-miR168a-5p
- ath-miR780.1
- ath-miR841b-5p
- ath-miR780.2
- ath-miR447a.2-3p
- ath-miR5020b
- ath-miR4240
- ath-miR5658
- ath-miR5020a
- ath-miR5635d
- ath-miR845b
- ath-miR2936
- ath-miR319a
- ath-miR863-5p

microRNA set: Chromosome 4
